abnormal female preputial gland morphology
Mus musculus (genes given as human orthologs), Harmonizome dataset MPO Gene-Phenotype Associations

any structural anomaly of the paired, lobulated, modified sebaceous glands located on the side of the clitoris in female rodents; in contrast to the preputial glands in male rodents, clitoral glands are a minor source of olfactory stimuli contributing to sexual attractivity; unlike other sebaceous glands, they undergo progressive atrophy of the glandular portion with marked ductal ectasia as rodents age; there is no true anatomical equivalent in humans (Mammalian Phenotype Ontology, MP_0011834)

Link: http://www.informatics.jax.org/searches/Phat.cgi?id=MP:0011834
Set type: phenotype
Association: gene-phenotype associations from phenotyping studies of knockout mice
Measurement: association by various assays depending on phenotype

Genes (1):
GATA5
